# intermingled spleen red and white pulp

Organism: Mus musculus
Source: Mouse Genome Informatics, Mammalian Phenotype annotations of single-gene genotypes

no clear demarcation of the spleen red and white pulp tissue

Genes whose perturbation gives this phenotype (16):
- Alox15 (arachidonate 15-lipoxygenase): Alox15<tm1Fun>/Alox15<tm1Fun> PMID:17043146
- B3gnt5 (UDP-GlcNAc:betaGal beta-1,3-N-acetylglucosaminyltransferase 5): B3gnt5<tm1Big>/B3gnt5<tm1Big> PMID:21087515; B3gnt5<tm2.1Big>/B3gnt5<tm2.1Big> PMID:21087515
- Bcl3 (B cell leukemia/lymphoma 3): Bcl3<tm1Sbn>/Bcl3<tm1Sbn> PMID:9133427
- Flt3 (FMS-like tyrosine kinase 3): Flt3<tm2.1Dosm>/Flt3<+> PMID:24255108
- Foxp3 (forkhead box P3): Foxp3<sf>/Y PMID:2320565
- Hbb (hemoglobin beta chain complex): Hbb<tm1.1(HBG1,HBB*)Ryan>/Hbb<+> PMID:19098001
- Ikzf1 (IKAROS family zinc finger 1): Ikzf1<tm1Kge>/Ikzf1<tm1Kge> PMID:7923373
- Kif15 (kinesin family member 15): Kif15<em1Lium>/Kif15<em1Lium> PMID:36934586
- Lamp2 (lysosomal-associated membrane protein 2): Lamp2<tm1Psa>/Lamp2<tm1Psa> PMID:10972293
- Ltb (lymphotoxin B): Ltb/Tnf<tm1.1Dvk>/Ltb/Tnf<tm1.1Dvk> PMID:10586051
- Nfkb2 (nuclear factor of kappa light polypeptide gene enhancer in B cells 2, p49/p100): Nfkb2<tm1Brv>/Nfkb2<tm1Brv> PMID:9314550
- Nkx2-3 (NK2 homeobox 3): Nkx2-3<tm1Hha>/Nkx2-3<tm1Hha> PMID:10790368
- Pcsk1 (proprotein convertase subtilisin/kexin type 1): Pcsk1<tm1Dfs>/Pcsk1<tm1Dfs> PMID:22396549
- Phf20 (PHD finger protein 20): Phf20<Gt(XN131)Byg>/Phf20<Gt(XN131)Byg> PMID:22072714
- Sell (selectin, lymphocyte): Sell<tm1Alb>/Sell<tm1Alb> PMID:11468173
- Tnf (tumor necrosis factor): Ltb/Tnf<tm1.1Dvk>/Ltb/Tnf<tm1.1Dvk> PMID:10586051

Identifier: MP:0008475
Synonyms: intermingled splenic red and white pulp
Parent terms: is a abnormal spleen red pulp morphology; is a abnormal spleen white pulp morphology
